Organism: Homo sapiens
Source: Harmonizome dataset DisGeNET Gene-Disease Associations
Set type: disease
Association: gene-disease associations curated from genetic association studies
Measurement: genetic association by data aggregation from genome-wide association and other genetic association studies

Genes (18):
- AMACR (alpha-methylacyl-CoA racemase)
- BRAF (B-Raf proto-oncogene, serine/threonine kinase)
- CD274 (CD274 molecule)
- CEACAM3 (CEA cell adhesion molecule 3)
- CEACAM5 (CEA cell adhesion molecule 5)
- CEACAM7 (CEA cell adhesion molecule 7)
- EGFR (epidermal growth factor receptor)
- FUT4 (fucosyltransferase 4)
- GATA3 (GATA binding protein 3)
- KRAS (KRas proto-oncogene, GTPase)
- MUC16 (mucin 16, cell surface associated)
- PIK3CA (phosphatidylinositol-4,5-bisphosphate 3-kinase catalytic subunit alpha)
- PIK3CB (phosphatidylinositol-4,5-bisphosphate 3-kinase catalytic subunit beta)
- PIK3CD (phosphatidylinositol-4,5-bisphosphate 3-kinase catalytic subunit delta)
- PIK3CG (phosphatidylinositol-4,5-bisphosphate 3-kinase catalytic subunit gamma)
- PSG2 (pregnancy specific beta-1-glycoprotein 2)
- RAF1 (Raf-1 proto-oncogene, serine/threonine kinase)
- ZHX2 (zinc fingers and homeoboxes 2)

Set: Urachal Cancer
Link: https://www.disgenet.org/browser/0/1/0/C2931202
